Complex febrile seizure
Homo sapiens, Human Phenotype Ontology gene annotations

A febrile seizure that has any of the following features: focal semiology (or associated with post-ictal neurologic abnormalities beyond drowsiness, such as a Todd's paresis), prolonged seizure beyond 15 minutes, or recurring (occurring more than once) in a 24 hour period.

Identifier: HP:0011172
Synonyms: Complex febrile convulsion; Complex febrile seizures; Complex fever fit
Parent terms: is a Febrile seizure (within the age range of 3 months to 6 years)
Child terms with annotated genes: Febrile status epilepticus (2)

Genes with this phenotype in their diseases (17):
- ADORA2A (adenosine A2a receptor): Acute encephalopathy with biphasic seizures and late reduced diffusion (ORPHA:363549, frequent)
- ATP1A2 (ATPase Na+/K+ transporting subunit alpha 2): Familial or sporadic hemiplegic migraine (ORPHA:569, frequent)
- CACNA1A (calcium voltage-gated channel subunit alpha1 A): Familial or sporadic hemiplegic migraine (ORPHA:569, frequent)
- COG4 (component of oligomeric golgi complex 4): COG4-CDG (ORPHA:263501, frequent)
- FAR1 (fatty acyl-CoA reductase 1): spastic paraparesis-cataracts-speech delay syndrome (OMIM:619338, 1/12)
- GABRA1 (gamma-aminobutyric acid type A receptor subunit alpha1): Dravet syndrome (ORPHA:33069, frequent)
- GABRG2 (gamma-aminobutyric acid type A receptor subunit gamma2): Dravet syndrome (ORPHA:33069, frequent)
- KCNQ2 (potassium voltage-gated channel subfamily Q member 2): Self-limited infantile epilepsy (ORPHA:306, occasional)
- KCNQ3 (potassium voltage-gated channel subfamily Q member 3): Self-limited infantile epilepsy (ORPHA:306, occasional)
- LRRC7 (leucine rich repeat containing 7): autosomal dominant intellectual developmental disorder 77 (OMIM:621415, 1/1)
- PCDH19 (protocadherin 19): Dravet syndrome (ORPHA:33069, frequent); PCDH19 clustering epilepsy (ORPHA:714652, occasional)
- PRRT2 (proline rich transmembrane protein 2): Self-limited infantile epilepsy (ORPHA:306, occasional); Familial or sporadic hemiplegic migraine (ORPHA:569, frequent)
- SCN1A (sodium voltage-gated channel alpha subunit 1): Dravet syndrome (ORPHA:33069, frequent); Familial or sporadic hemiplegic migraine (ORPHA:569, frequent)
- SCN1B (sodium voltage-gated channel beta subunit 1): Dravet syndrome (ORPHA:33069, frequent)
- SCN2A (sodium voltage-gated channel alpha subunit 2): Self-limited infantile epilepsy (ORPHA:306, occasional); Dravet syndrome (ORPHA:33069, frequent)
- SCN8A (sodium voltage-gated channel alpha subunit 8): Self-limited infantile epilepsy (ORPHA:306, occasional)
- SCN9A (sodium voltage-gated channel alpha subunit 9): Dravet syndrome (ORPHA:33069, frequent)

Further genes annotated to more specific terms (2):
SLC25A12, JKAMP
